Kleefstra syndrome 2
Rattus norvegicus, Rat Genome Database disease ontology annotations

A Kleefstra syndrome that is characterized by delayed psychomotor development, variable intellectual disability, and mild dysmorphic features and has material basis in heterozygous mutation in the KMT2C gene on chromosome 7q36.

Identifier: DOID:0080598
Synonyms: KLEFS2; KMT2C-RELATED CONDITION; KMT2C-RELATED DISORDERS; KMT2C-RELATED NDD
Parent terms: is a autosomal dominant disease; is a Kleefstra syndrome; is a Musculoskeletal Abnormalities
Evidence codes: ISO sequence orthology

Genes annotated directly (1):
- Kmt2c (lysine methyltransferase 2C): ISO from OMIM; ISO from ClinVar PMID:16199547
